GOBP_GRANULOCYTE_MACROPHAGE_COLONY_STIMULATING_FACTOR_PRODUCTION
Homo sapiens, MSigDB 2026.2.Hs, GO biological process

granulocyte macrophage colony-stimulating factor production

Exact source: GO:0032604

Members (16):
- CD84 (CD84 molecule)
- IL18 (interleukin 18)
- LILRA2 (leukocyte immunoglobulin like receptor A2)
- IL12B (interleukin 12B)
- TLR9 (toll like receptor 9)
- IL17D (interleukin 17D)
- CARD9 (caspase recruitment domain family member 9)
- RIGI (RNA sensor RIG-I)
- CAMP (cathelicidin antimicrobial peptide)
- PAEP (progestagen associated endometrial protein)
- IL17F (interleukin 17F)
- IL23A (interleukin 23 subunit alpha)
- CD80 (CD80 molecule)
- IL1B (interleukin 1 beta)
- IL23R (interleukin 23 receptor)
- ISL1 (ISL LIM homeobox 1)
